# defense response to Gram-negative bacterium

Organism: Danio rerio
Source: Gene Ontology annotations
Aspect: biological process
Evidence codes: IBA biological aspect of ancestor; IDA direct assay; IEA electronic annotation

Reactions triggered in response to the presence of a Gram-negative bacterium that act to protect the cell or organism.

Genes annotated directly (7):
- znf365 (zinc finger protein 365): acts upstream of or within, IDA PMID:29042450
- ifng1r (interferon gamma related): acts upstream of or within, IDA PMID:16005068
- cd59a (CD59 molecule (CD59 blood group) a): acts upstream of or within, IDA PMID:23707788
- ly97.2 (lymphocyte antigen 97, tandem duplicate 2): acts upstream of or within, IDA PMID:27980020
- bpifcl (BPI fold containing family C, like): involved in, IEA
- hamp (hepcidin antimicrobial peptide): acts upstream of or within, IDA PMID:24787654
- rnasel3 (ribonuclease like 3): acts upstream of or within, IDA PMID:17347156; IDA PMID:20214681; IDA PMID:21050179 | involved in, IBA

Genes annotated directly: involved in, IBA (4):
tlr4al, tlr4ba, tlr4bb, zgc:153759

Identifier: GO:0050829
Synonyms: defence response to Gram-negative bacteria; defence response to Gram-negative bacterium; defense response to Gram-negative bacteria
Parent terms: is a defense response to bacterium
